Organism: Homo sapiens
Source: GenCC gene-disease validity submissions

Genes (1):
- EPX: limited (autosomal recessive, PanelApp Australia) PMID:7809065 PMID:11241847

Shown not to apply (1):
- EPX : no known disease relationship (autosomal recessive, Ambry Genetics)

Disease: eosinophil peroxidase deficiency
Identifier: MONDO:0043364
